Set: PMC7843016-pone.0246106.s007.docx-2-Vor Down Met Up
Species: Homo sapiens
Database: Enrichr library Rummagene signatures
Study: PMC7843016
Set type: gene sets mined from supplementary tables of open-access papers
Resource: https://rummagene.com/

Labelled up (29):
ST3GAL5 PDE4DIP HBEGF MED25 PHLDA3 JAKMIP2 PPT2 CYLD ZC4H2 MSANTD2 PCDH9 FAAP24 DTNB KLF6 PIK3CD SMPDL3B LRRC14 TRAF2 VPS33A LAMA5 DNAJC6 SRI ARHGDIA FOLR1 LYST
MAPRE2 LPCAT3 EOGT ZNF710
